Organism: Arabidopsis thaliana
Source: Gene Ontology annotations
Aspect: biological process
Evidence codes: IMP mutant phenotype

Genes annotated directly (1):
- MUR3 (Exostosin family protein): acts upstream of or within, IMP PMID:9301086

Further genes annotated to more specific terms (1):
- GER1

GO term: fucose biosynthetic process
The chemical reactions and pathways resulting in the formation of fucose (6-deoxygalactose).
Identifier: GO:0042353
Synonyms: fucose anabolism; fucose biosynthesis; fucose formation; fucose synthesis
Parent terms: is a fucose metabolic process; is a hexose biosynthetic process
Child terms with annotated genes: L-fucose biosynthetic process (1)
